Facial diplegia
Homo sapiens, DisGeNET, all sources

UMLS: C1836003
Class: Finding

Score 0.1 to 0.3 (42):
ABCA1, ACTA1, ADCY6, BIN1, SLC25A4, CFL2, CRYAB, DMPK, FKTN, GLE1, KCNC1, MPZ, NEB, POLG, RYR1, TK2, TPM2, TPM3, TTN, VCP, CNTNAP1, SUCLA2, SLC12A6, SCO2, SPEG,
KLHL41, POMT1, YME1L1, POLG2, RRM2B, SOST, LMOD3, TWNK, IRF2BPL, FKRP, MYPN, MTRFR, SLC52A3, KLHL40, HGSNAT, KBTBD13, CRPPA
